# FCGR3A-mediated Phagocytosis R-HSA-9664422

Organism: Homo sapiens
Source: Enrichr library Reactome 2022
Set type: genes taking part in a curated pathway
Resource: https://reactome.org/download-data

Genes (60):
VAV1, SRC, LYN, ARPC3, WIPF1, RNASE1, WASL, ELMO2, YES1, BAIAP2, CRK, NCKAP1, ARPC4-TTLL3, ABL1, CYFIP1, ARPC1B, NCKIPSD, NCK1, BRK1, NCKAP1L, BTK, MYO1E, SYK, GRB2, WIPF2,
WASF3, ACTG1, ABI1, MYH2, WIPF3, ARPC1A, ACTR2, CDC42, MYO5A, DOCK1, MAPK1, WASF1, CD247, MAPK3, PTK2, IGLL5, VAV3, VAV2, FYN, CYFIP2, WAS, ARPC2, ACTR3, POTEF, MYO9B,
ELMO1, HCK, ABI2, LOC124905743, ARPC5, TARP, MYH9, MYO10, FGR, WASF2
